Disease: Epilepsy, Minor
Species: Homo sapiens
Database: DisGeNET, curated associations
UMLS: C4552765
Class: Disease or Syndrome

Associated genes (7):
- CACNA1A (calcium voltage-gated channel subunit alpha1 A): score 0.30; CTD; 1 papers
- GABRB3 (gamma-aminobutyric acid type A receptor subunit beta3): score 0.30; CTD; 1 papers
- JRK (Jrk helix-turn-helix protein): score 0.30; CTD; 1 papers
- CACNA1H (calcium voltage-gated channel subunit alpha1 H): score 0.30; CTD; 0 papers
- CACNA2D2 (calcium voltage-gated channel auxiliary subunit alpha2delta 2): score 0.30; CTD; 1 papers
- KCNK9 (potassium two pore domain channel subfamily K member 9): score 0.30; CTD; 1 papers
- EFHC1 (EF-hand domain containing 1): score 0.30; CTD; 0 papers
